Organism: Rattus norvegicus
Source: Gene Ontology annotations
Aspect: biological process
Evidence codes: IEA electronic annotation; ISO sequence orthology

Genes annotated directly (1):
- Dtwd2 (DTW motif tRNA-uridine aminocarboxypropyltransferase 2): involved in, IEA; ISO

GO term: glycoRNA biosynthetic process
The posttranscriptional addition of a carbohydrate or carbohydrate derivative unit to residues in an RNA molecule. GlycoRNA consists of RNAs modified with secretory N-glycans that are presented on the cell surface.
Identifier: GO:0141217
Synonyms: glycoRNA biosynthesis; RNA glycosylation
Parent terms: is a RNA processing
